Disease: Brain Abscess
Species: Rattus norvegicus
Database: Rat Genome Database disease ontology annotations
Description: A circumscribed collection of purulent exudate in the brain, due to bacterial and other infections. The majority are caused by spread of infected material from a focus of suppuration elsewhere in the body, notably the PARANASAL SINUSES, middle ear (see EAR, MIDDLE); HEART (see also ENDOCARDITIS, BACTERIAL), and LUNG. Penetrating CRANIOCEREBRAL TRAUMA and NEUROSURGICAL PROCEDURES may also be associated with this condition. Clinical manifestations include HEADACHE; SEIZURES; focal neurologic deficits; and alterations of consciousness. (Adams et al., Principles of Neurology, 6th ed, pp712-6)
Identifier: DOID:9008595
Synonyms: Brain Abscesses; Cerebral Abscess; Cerebral Abscesses; Child Brain Abscess; Multiple Brain Abscess; Multiple Brain Abscesses
Parent terms: is a Central Nervous System Infections; is a Abscess; is a brain disease
Child terms with annotated genes: Cerebral Toxoplasmosis (1)
Evidence codes: ISO sequence orthology

Genes annotated directly (2):
- Sash3 (SAM and SH3 domain containing 3): ISO from ClinVar PMID:25741868
- Tlr2 (toll-like receptor 2): ISO PMID:16239543

Further genes annotated to more specific terms (1):
- Nfkb1 (nuclear factor kappa B subunit 1)
